Organism: Drosophila melanogaster
Source: FlyBase gene groups

Members (3):
- Tsf1 (Transferrin 1)
- Tsf2 (Transferrin 2)
- Tsf3 (Transferrin 3)

Gene group: S60 non-peptidase homologs (S60-NPH)
Identifier: FBgg0001506
Parent terms: subgroup of Serine-type non-peptidase homologs (S-NPH)
